Organism: Homo sapiens
Source: Orphanet rare diseases and associated genes

Associated genes (1):
- LMNA (lamin A/C): disease-causing germline mutation(s)

Disease: Autosomal recessive Emery-Dreifuss muscular dystrophy
Identifier: ORPHA:98855
Parent terms: is a Emery-Dreifuss muscular dystrophy; is a Laminopathy with striated muscle involvement
